Relations of Homo sapiens RASSF7 in curated interaction databases, through Pathway Commons

RASSF7 interacts with ALK (IntAct/BioGRID) [PMID 35384245]; CCDC6 (IntAct/BioGRID) [PMID 26186194, 28514442, 33961781]; CCDC88A (BioGRID) [PMID 26186194]; CDC42 (IntAct) [PMID 26496610]; CEBPB (BioGRID) [PMID 33961781]; CENPH (IntAct/BioGRID) [PMID 26186194, 28514442, 33961781]; CEP72 (IntAct/BioGRID) [PMID 26186194, 28514442, 33961781]; CEP97 (IntAct/BioGRID) [PMID 26186194, 28514442]; CHMP1B (IntAct/BioGRID/HPRD) [PMID 16730941]; CLU (BioGRID) [PMID 26186194]; CTSD (IntAct/BioGRID) [PMID 24366813]; DISC1 (IntAct/BioGRID) [PMID 12812986]; FRMD6 (IntAct/BioGRID) [PMID 26186194, 28514442]; GGCT (IntAct/BioGRID) [PMID 24366813]; GNPTAB (IntAct/BioGRID) [PMID 26186194, 28514442, 33961781]; LRRFIP2 (IntAct/BioGRID) [PMID 28514442]; NCK2 (IntAct/BioGRID) [PMID 25416956, 26186194, 28514442, 31515488, 33961781]; NINL (BioGRID) [PMID 28718761]; NPAS2 (IntAct/BioGRID) [PMID 24722188]; PARD3 (IntAct/BioGRID) [PMID 26186194, 28514442, 34079125]; PCM1 (IntAct/BioGRID) [PMID 26186194, 28514442, 33961781]; PICK1 (IntAct/BioGRID) [PMID 26186194, 28514442, 33961781]; PKHD1 (BioGRID) [PMID 26186194, 28514442, 34079125]; PPP1CA (IntAct/BioGRID) [PMID 24366813, 26186194, 28330616, 28514442, 33961781]; PPP1CB (IntAct/BioGRID) [PMID 24366813].
RASSF7 interacts with PPP1CC (IntAct/BioGRID) [PMID 24366813, 26186194, 28330616, 28514442, 33961781]; PPP1R13B (IntAct/BioGRID) [PMID 24366813, 26186194, 28514442, 33961781]; PSMC3 (IntAct/BioGRID) [PMID 26186194, 28514442, 33961781]; RASSF10 (IntAct/BioGRID) [PMID 24366813]; RASSF9 (IntAct/BioGRID) [PMID 24366813]; RET (BioGRID) [PMID 26186194, 28514442, 33961781]; S100A7 (IntAct/BioGRID) [PMID 24366813]; SERPINB3 (IntAct/BioGRID) [PMID 24366813]; SNAP29 (IntAct/BioGRID) [PMID 21988832, 24366813, 26186194, 28514442, 33961781]; SPARC (BioGRID) [PMID 26186194, 33961781]; TARS3 (IntAct/BioGRID) [PMID 26186194, 28514442, 33961781]; TOP3B (BioGRID) [PMID 35748872]; TP53BP2 (IntAct/BioGRID) [PMID 24366813, 26186194, 28514442, 33961781]; TSC1 (IntAct) [PMID 17355907]; WHAMMP3 (BioGRID) [PMID 33961781]; XPO1 (BioGRID) [PMID 26673895]; YAP1 (BioGRID) [PMID 30472188]; YWHAG (IntAct/BioGRID) [PMID 36931259]; YWHAH (IntAct/BioGRID) [PMID 36931259].